Gene list: adenocarcinoma
Species: Homo sapiens
Database: Harmonizome dataset DISEASES Experimental Gene-Disease Association Evidence Scores
Description: A carcinoma that has_material_basis_in abnormally proliferating cells, derives_from epithelial cells, which originate in glandular tissue. (Human Disease Ontology, DOID_299)
Set type: disease
Association: gene-disease associations by integrating evidence from experimental studies
Measurement: genetic association by data aggregation from genome-wide association and other genetic association studies

Genes (7):
CHRNA3, APOM, TP63, BPTF, CLPTM1L, TERT, TRIM27
